# epicardium morphogenesis

Organism: Bos taurus
Source: Gene Ontology annotations
Aspect: biological process
Evidence codes: IEA electronic annotation

The developmental process by which an epicardium is generated and organized.

Genes annotated directly (1):
- ALPK2 (alpha kinase 2): involved in, IEA

Identifier: GO:1905223
Synonyms: heart epicardium morphogenesis; visceral serous pericardium of heart morphogenesis; visceral serous pericardium proper morphogenesis
Parent terms: is a anatomical structure morphogenesis
